microRNA set: MTSS1
Species: Homo sapiens
Database: miEAA, NPInter mature

microRNAs (57):
- hsa-miR-100-3p
- hsa-miR-103a-2-5p
- hsa-miR-1200
- hsa-miR-1206
- hsa-miR-1208
- hsa-miR-124-3p
- hsa-miR-125b-2-3p
- hsa-miR-1284
- hsa-miR-130b-3p
- hsa-miR-140-3p
- hsa-miR-146b-3p
- hsa-miR-149-3p
- hsa-miR-181d-5p
- hsa-miR-182-3p
- hsa-miR-195-3p
- hsa-miR-2053
- hsa-miR-21-3p
- hsa-miR-2116-3p
- hsa-miR-218-1-3p
- hsa-miR-22-3p
- hsa-miR-2276-3p
- hsa-miR-27b-3p
- hsa-miR-300
- hsa-miR-302a-3p
- hsa-miR-3120-3p
- hsa-miR-3121-3p
- hsa-miR-3126-3p
- hsa-miR-3152-3p
- hsa-miR-3163
- hsa-miR-3167
- hsa-miR-32-3p
- hsa-miR-320a-3p
- hsa-miR-320b
- hsa-miR-320c
- hsa-miR-320d
- hsa-miR-323a-3p
- hsa-miR-338-3p
- hsa-miR-365a-3p
- hsa-miR-381-3p
- hsa-miR-4255
- hsa-miR-4263
- hsa-miR-4266
- hsa-miR-4270
- hsa-miR-452-3p
- hsa-miR-493-3p
- hsa-miR-532-3p
- hsa-miR-548a-3p
- hsa-miR-548e-3p
- hsa-miR-548f-3p
- hsa-miR-548x-3p
- hsa-miR-576-3p
- hsa-miR-589-3p
- hsa-miR-590-3p
- hsa-miR-633
- hsa-miR-653-5p
- hsa-miR-874-3p
- hsa-miR-876-3p
